apoptotic mitochondrial changes (GO:0008637)
Mus musculus, miEAA, GO Annotations indirect mature

microRNAs (83):
mmu-miR-204-5p, mmu-miR-465b-5p, mmu-miR-1955-3p, mmu-miR-465c-5p, mmu-miR-181b-5p, mmu-miR-16-5p, mmu-miR-19b-3p, mmu-miR-362-3p, mmu-miR-17-5p, mmu-miR-29b-1-5p, mmu-miR-686, mmu-miR-34a-5p, mmu-miR-18b-5p, mmu-miR-101a-3p, mmu-miR-181a-5p, mmu-miR-541-5p, mmu-miR-301b-3p, mmu-miR-21a-5p, mmu-miR-466i-3p, mmu-miR-466m-3p, mmu-let-7b-5p, mmu-miR-1195, mmu-miR-3070-2-3p, mmu-miR-709, mmu-miR-3082-5p,
mmu-miR-466d-5p, mmu-miR-3098-3p, mmu-miR-3089-5p, mmu-miR-466i-5p, mmu-miR-376c-3p, mmu-miR-713, mmu-miR-1904, mmu-miR-429-3p, mmu-miR-3105-3p, mmu-miR-467a-5p, mmu-miR-15a-5p, mmu-miR-425-5p, mmu-miR-1192, mmu-miR-466b-3p, mmu-miR-465a-5p, mmu-miR-495-3p, mmu-miR-615-5p, mmu-miR-149-5p, mmu-miR-449a-5p, mmu-miR-466p-5p, mmu-miR-759, mmu-miR-7b-5p, mmu-miR-199a-3p, mmu-miR-3070-3p, mmu-miR-340-5p,
mmu-miR-466k, mmu-miR-34b-5p, mmu-miR-466a-5p, mmu-miR-466e-5p, mmu-miR-668-3p, mmu-miR-1187, mmu-miR-30b-3p, mmu-miR-466o-3p, mmu-miR-342-5p, mmu-miR-466f-3p, mmu-miR-210-3p, mmu-miR-18a-5p, mmu-miR-150-5p, mmu-miR-466c-3p, mmu-miR-23a-3p, mmu-miR-30e-5p, mmu-miR-214-3p, mmu-miR-497a-5p, mmu-miR-466p-3p, mmu-miR-3065-5p, mmu-miR-27a-3p, mmu-miR-182-5p, mmu-miR-1a-3p, mmu-miR-503-5p, mmu-miR-1969,
mmu-miR-466l-5p, mmu-miR-155-5p, mmu-miR-136-5p, mmu-miR-329-3p, mmu-miR-195a-5p, mmu-miR-590-5p, mmu-miR-384-3p, mmu-miR-129-5p
